# Excessive drinking

Organism: Homo sapiens
Source: DisGeNET, all sources
Class: Mental or Behavioral Dysfunction

Score 0.3 or more (1):
GDNF

Score below 0.1, mostly text-mined (13):
POMC ADH1C BDNF CLA3 CRH CYP2E1 GLI2 NTS RPS19 TLR4 UCN UMOD MIR223

UMLS: C0683357
